Phenotype: Posterior synechiae of the anterior chamber
Species: Homo sapiens
Database: Human Phenotype Ontology gene annotations
Description: Adhesions between the iris and the lens.
Identifier: HP:0011484
Synonyms: Iridolenticular adhesions; Posterior synechiae
Parent terms: is a Anterior chamber synechiae

Genes with this phenotype in their diseases (20):
- ADAMTS17 (ADAM metallopeptidase with thrombospondin type 1 motif 17): Weill-Marchesani 4 syndrome, recessive (OMIM:613195, 5/7)
- ALMS1 (ALMS1 centrosome and basal body associated protein): Severe early-childhood-onset retinal dystrophy (ORPHA:364055, occasional)
- ATOH7 (atonal bHLH transcription factor 7): persistent hyperplastic primary vitreous, autosomal recessive (OMIM:221900)
- CABP4 (calcium binding protein 4): Severe early-childhood-onset retinal dystrophy (ORPHA:364055, occasional)
- CYP1B1 (cytochrome P450 family 1 subfamily B member 1): anterior segment dysgenesis 6 (OMIM:617315)
- FAS (Fas cell surface death receptor): Vogt-Koyanagi-Harada disease (ORPHA:3437, occasional)
- FOXC1 (forkhead box C1): Axenfeld-Rieger syndrome type 3 (OMIM:602482, 2/6)
- FOXE3 (forkhead box E3): congenital primary aphakia (OMIM:610256)
- HLA-DRB1 (major histocompatibility complex, class II, DR beta 1): Vogt-Koyanagi-Harada disease (ORPHA:3437, occasional)
- HMX1 (H6 family homeobox 1): oculoauricular syndrome (OMIM:612109, 1/3)
- KCNJ13 (potassium inwardly rectifying channel subfamily J member 13): Severe early-childhood-onset retinal dystrophy (ORPHA:364055, occasional)
- LARGE1 (LARGE xylosyl- and glucuronyltransferase 1): muscular dystrophy-dystroglycanopathy (congenital with brain and eye anomalies), type A6 (OMIM:613154, 1/2)
- LCA5 (lebercilin LCA5): Severe early-childhood-onset retinal dystrophy (ORPHA:364055, occasional)
- LRAT (lecithin retinol acyltransferase): Severe early-childhood-onset retinal dystrophy (ORPHA:364055, occasional)
- MIR204 (microRNA 204): familial progressive retinal dystrophy-iris coloboma-congenital cataract syndrome (OMIM:616722)
- OTX2 (orthodenticle homeobox 2): Severe early-childhood-onset retinal dystrophy (ORPHA:364055, occasional)
- PRPH2 (peripherin 2): Severe early-childhood-onset retinal dystrophy (ORPHA:364055, occasional)
- PTPN22 (protein tyrosine phosphatase non-receptor type 22): Vogt-Koyanagi-Harada disease (ORPHA:3437, occasional)
- RPE65 (retinoid isomerohydrolase RPE65): Severe early-childhood-onset retinal dystrophy (ORPHA:364055, occasional)
- SPATA7 (spermatogenesis associated 7): Severe early-childhood-onset retinal dystrophy (ORPHA:364055, occasional)
